SCRT2 (Homo sapiens): relations recorded in MSigDB transcription factor motif sets

SCRT2 has its expression controlled by ARNT; ATF3; ATP12A; CUX1; GABPA; GABPB2; HNF1A; IRF1; LEF1; LHX3; MAX; MTF1; MYC; MYCN; NF1; NHLH1; NKX2-1; PAX4; PBX1; POU3F1; SP1; SPI1; SPZ1; SRY; STAT1.
SCRT2 has its expression controlled by STAT2; TCF3; VSX1; ZBTB14; ZIC2.